# TG(20:2n6/14:0/20:3n6)

Organism: Homo sapiens
Source: Harmonizome dataset HMDB Metabolites of Enzymes
Set type: metabolite
Association: protein-metabolite associations by manual literature curation
Measurement: association by literature curation

Genes (34):
- APOA1 (apolipoprotein A1)
- APOA4 (apolipoprotein A4)
- APOA5 (apolipoprotein A5)
- APOB (apolipoprotein B)
- APOC3 (apolipoprotein C3)
- APOE (apolipoprotein E)
- CD36 (CD36 molecule (CD36 blood group))
- CEL (carboxyl ester lipase)
- CES1 (carboxylesterase 1)
- CETP (cholesteryl ester transfer protein)
- CPT1A (carnitine palmitoyltransferase 1A)
- CPT1B (carnitine palmitoyltransferase 1B)
- CPT2 (carnitine palmitoyltransferase 2)
- DGAT1 (diacylglycerol O-acyltransferase 1)
- DGAT2 (diacylglycerol O-acyltransferase 2)
- LIPA (lipase A, lysosomal acid type)
- LIPC (lipase C, hepatic type)
- LIPE (lipase E, hormone sensitive type)
- LIPF (lipase F, gastric type)
- LIPG (lipase G, endothelial type)
- LPL (lipoprotein lipase)
- MGLL (monoglyceride lipase)
- MOGAT1 (monoacylglycerol O-acyltransferase 1)
- MOGAT2 (monoacylglycerol O-acyltransferase 2)
- MOGAT3 (monoacylglycerol O-acyltransferase 3)
- MTTP (microsomal triglyceride transfer protein)
- P4HB (prolyl 4-hydroxylase subunit beta)
- PLB1 (phospholipase B1)
- PNLIP (pancreatic lipase)
- PNLIPRP1 (pancreatic lipase related protein 1)
- PNLIPRP2 (pancreatic lipase related protein 2 (gene/pseudogene))
- PNPLA3 (patatin like domain 3, 1-acylglycerol-3-phosphate O-acyltransferase)
- PNPLA4 (patatin like domain 4, phospholipase and triacylglycerol lipase)
- SLC27A1 (solute carrier family 27 member 1)

Link: http://www.hmdb.ca/metabolites/HMDB53265
